Severe hypothyroidism
Homo sapiens, DisGeNET, all sources

UMLS: C0271791
Class: Disease or Syndrome

Score below 0.1, mostly text-mined (9):
- TSHR (thyroid stimulating hormone receptor)
- FSHR (follicle stimulating hormone receptor)
- TG (thyroglobulin)
- POU1F1 (POU class 1 homeobox 1)
- SLC20A1 (solute carrier family 20 member 1)
- PAX8 (paired box 8)
- DUOX2 (dual oxidase 2)
- SLC30A10 (solute carrier family 30 member 10)
- HT (Hashimoto thyroiditis)
